positive regulation of triglyceride catabolic process
Homo sapiens, Gene Ontology annotations

Any process that increases the frequency, rate, or extent of the chemical reactions and pathways resulting in the breakdown of triglyceride.

Identifier: GO:0010898
Synonyms: positive regulation of triacylglycerol catabolic process
Parent terms: is a regulation of triglyceride catabolic process; is a positive regulation of lipid catabolic process; is a positive regulation of triglyceride metabolic process
Regulates: positively regulates triglyceride catabolic process
Aspect: biological process
Evidence codes: IBA biological aspect of ancestor; IDA direct assay; IEA electronic annotation; ISS sequence or structural similarity

Genes annotated directly (7):
- PNPLA2 (patatin like domain 2, triacylglycerol lipase): involved in, IEA
- ABHD5 (abhydrolase domain containing 5, lysophosphatidic acid acyltransferase): involved in, IDA PMID:16679289; IBA; IEA
- APOC2 (apolipoprotein C2): involved in, IDA PMID:10727238
- PRKACA (protein kinase cAMP-activated catalytic subunit alpha): involved in, IEA
- DAGLB (diacylglycerol lipase beta): involved in, IEA; ISS PMID:31991095
- APOA5 (apolipoprotein A5): involved in, IDA PMID:18635818
- APOA4 (apolipoprotein A4): involved in, IDA PMID:2307668
